Organism: Mus musculus
Source: Enrichr library MGI Mammalian Phenotype Level 4 2024
Set type: genes associated with a phenotype
Resource: http://www.informatics.jax.org/

Genes (22):
- Lrig1 (leucine-rich repeats and immunoglobulin-like domains 1)
- Krt76 (keratin 76)
- Slc27a4 (solute carrier family 27 (fatty acid transporter), member 4)
- Abca12 (ATP-binding cassette, sub-family A member 12)
- Sav1 (salvador family WW domain containing 1)
- Ikbkg (inhibitor of kappaB kinase gamma)
- Sharpin (SHANK-associated RH domain interacting protein)
- Nfkbiz (nuclear factor of kappa light polypeptide gene enhancer in B cells inhibitor, zeta)
- Foxp3 (forkhead box P3)
- Ripk4 (receptor-interacting serine-threonine kinase 4)
- Il1rn (interleukin 1 receptor antagonist)
- Chuk (conserved helix-loop-helix ubiquitous kinase)
- Card14 (caspase recruitment domain family, member 14)
- Klf4 (Kruppel-like transcription factor 4 (gut))
- Dsg4 (desmoglein 4)
- Cdsn (corneodesmosin)
- Spink5 (serine peptidase inhibitor, Kazal type 5)
- Itgb2 (integrin beta 2)
- Jag2 (jagged 2)
- Scd1 (stearoyl-Coenzyme A desaturase 1)
- Dsc1 (desmocollin 1)
- Pkp3 (plakophilin 3)

Set: Parakeratosis MP:0003427
